Protein Localization to Organelle (GO:0033365)
Homo sapiens, Enrichr library GO Biological Process 2026

Set type: genes annotated to a Gene Ontology biological process
Resource: http://www.geneontology.org/

Genes (171):
ABCA7, AIP, AKT1, ANK2, ARF6, ARFRP1, ARL1, ARL3, ARL6, ASAP1, ATP6V1D, AUP1, BBS1, BBS4, BBS9, BCAP31, BICD1, BICD2, BRAT1, CALR, CAMLG, CCDC39, CCDC40, CCDC47, CDC50A,
CDKN2A, CEP78, CNEP1R1, COG3, COG7, COL1A1, CSNK1D, CTDNEP1, DCP1A, DDRGK1, DDX1, DDX3X, DHX9, DNAAF11, DNAJA1, DNM1L, DRC4, DVL1, EHD1, EIF2AK1, FAM149B1, FBXO7, FKBP8, FSIP2, G2E3,
GABARAPL2, GAK, GBF1, GBP1, GBP2, GBP5, GCC2, GCKR, GDAP1, GET1, GET3, GET4, HHEX, HK1, HK2, IFT122, IFT140, IFT20, IFT56, IL10RA, IMMP1L, IMMP2L, IPO4, ISG15, LACRT,
LMNA, LOC122513141, LRRK2, LRSAM1, MARCHF5, MAVS, MDM2, MFF, MGARP, MICALL1, MIPEP, MSX1, MTCH2, NEURL1B, NEURL3, NUAK2, OBSCN, OBSL1, OPTN, PACSIN2, PAF1, PAK1, PAQR3, PIKFYVE, PIN1,
PINK1, PITRM1, PMPCA, PMPCB, PPP1R15A, PRKAA1, PRKAA2, RAB11A, RAB11FIP3, RAB33B, RAB35, RAB6A, RAB8A, RALA, RAP1GDS1, RCSD1, RIPOR1, RNF186, ROPN1, ROPN1B, RPA1, RPA2, RPL11, SACK1H, SARM1,
SCG3, SEC61A1, SIX1, SIX4, SNX10, SORL1, SSB, STING1, SYS1, TAX1BP1, TIA1, TOLLIP, TOMM20, TOMM22, TOMM34, TOMM40, TOMM5, TOMM70, TOPORS, TOR1A, TOR1AIP1, TOR1B, TRABD, TRAM1, TRAM1L1,
TRAM2, TTC21A, TTC21B, TUB, TULP1, TULP2, TULP3, UBAC2, UQCRC1, VAPA, VPS35, WASHC2A, WASHC2C, WDR35, WDR83OS, XPA, YBX1, YWHAE, ZBTB7A, ZNF200, ZNF423
